Disease: arrhythmogenic right ventricular cardiomyopathy
Species: Homo sapiens
Database: GenCC gene-disease validity submissions
Identifier: MONDO:0016587

Genes (14):
- CDH2 (cadherin 2): limited (autosomal dominant, ClinGen) PMID:15662031 PMID:28280076; limited (autosomal dominant, G2P) PMID:33831308
- CTNNA3 (catenin alpha 3): limited (autosomal dominant, ClinGen) PMID:22421363 PMID:23136403; limited (autosomal dominant, G2P) PMID:33831308
- DES (desmin): moderate (autosomal dominant, ClinGen) PMID:19879535 PMID:20423733; strong (autosomal dominant, PanelApp Australia) PMID:19879535 PMID:20423733
- DSG2 (desmoglein 2): definitive (autosomal dominant, ClinGen) PMID:8143788 PMID:11790773
- LMNA (lamin A/C): limited (autosomal dominant, ClinGen) PMID:22199124 PMID:25837155; limited (autosomal dominant, G2P) PMID:33831308
- MYBPC3 (myosin binding protein C3): limited (autosomal dominant, ClinGen) PMID:27194543 PMID:28699631; limited (autosomal dominant, G2P) PMID:33831308
- MYH7 (myosin heavy chain 7): limited (autosomal dominant, ClinGen) PMID:27194543 PMID:28699631; limited (autosomal dominant, G2P) PMID:33831308
- MYL3 (myosin light chain 3): limited (autosomal dominant, ClinGen) PMID:29709087; limited (autosomal dominant, G2P) PMID:33831308
- PKP2 (plakophilin 2): definitive (autosomal dominant, ClinGen) PMID:8922383 PMID:11790773
- PLN (phospholamban): moderate (autosomal dominant, ClinGen) PMID:22820313 PMID:23270881; moderate (autosomal dominant, PanelApp Australia) PMID:33947203
- SCN5A (sodium voltage-gated channel alpha subunit 5): limited (autosomal dominant, ClinGen) PMID:18375968 PMID:28069705; limited (autosomal dominant, G2P) PMID:33831308
- TGFB3 (transforming growth factor beta 3): limited (autosomal dominant, ClinGen) PMID:12529708 PMID:15639475; limited (autosomal dominant, G2P) PMID:33831308
- TJP1 (tight junction protein 1): limited (autosomal dominant, ClinGen) PMID:30354300; limited (autosomal dominant, G2P) PMID:33831308
- TTN (titin): limited (autosomal dominant, G2P) PMID:33831308

Shown not to apply (9):
- MYL2 (myosin light chain 2): no known disease relationship (autosomal dominant, ClinGen) PMID:22421524
- ACTC1 (actin alpha cardiac muscle 1): no known disease relationship (autosomal dominant, ClinGen)
- TNNI3 (troponin I3, cardiac type): no known disease relationship (autosomal dominant, ClinGen) PMID:30385303
- LDB3 (LIM domain binding 3): disputed evidence (autosomal dominant, ClinGen) PMID:25041374; disputed evidence (autosomal dominant, G2P) PMID:33831308
- TPM1 (tropomyosin 1): no known disease relationship (autosomal dominant, ClinGen)
- TNNC1 (troponin C1, slow skeletal and cardiac type): no known disease relationship (autosomal dominant, ClinGen)
- RYR2 (ryanodine receptor 2): refuted evidence (autosomal dominant, ClinGen) PMID:11159936 PMID:12459180; refuted evidence (autosomal dominant, G2P) PMID:33831308
- TNNT2 (troponin T2, cardiac type): no known disease relationship (autosomal dominant, ClinGen)
- TTN : disputed evidence (autosomal dominant, ClinGen) PMID:21810661 PMID:23297410
